alfaxalone
Homo sapiens, DrugCentral

Targets (5):
- GABRA1 (gamma-aminobutyric acid type A receptor subunit alpha1): pEC50 5.699; ion channel
- GABRA2 (gamma-aminobutyric acid type A receptor subunit alpha2): pEC50 5.7; ion channel
- GABRB2 (gamma-aminobutyric acid type A receptor subunit beta2): pEC50 5.699; ion channel
- GABRG2 (gamma-aminobutyric acid type A receptor subunit gamma2): pEC50 5.699; ion channel
- SLC6A1 (solute carrier family 6 member 1): transporter
